# congenital disorder of glycosylation Iw

Organism: Homo sapiens
Source: Rat Genome Database disease ontology annotations
Evidence codes: IAGP association of genotype and phenotype

A congenital disorder of glycosylation I that is characterized by developmental delay, intellectual disability, failure to thrive, hypotonia and seizures and has material basis in homozygous mutation in the STT3A gene on chromosome 11q24.

Genes annotated directly (2):
- CACNA1D (calcium voltage-gated channel subunit alpha1 D): IAGP from ClinVar
- STT3A (STT3 oligosaccharyltransferase complex catalytic subunit A): IAGP from ClinVar; IAGP from OMIM; IAGP from ClinVar PMID:23842455; 2 more

Identifier: DOID:0080572
Synonyms: CDG1W; CDG Iw; CDGIw; CDG syndrome type Iw; congenital disorder of glycosylation 1w; congenital disorder of glycosylation type 1W
Parent terms: is a congenital disorder of glycosylation type I; is a autosomal recessive disease
